# 8-oxo-7,8-dihydroguanine DNA N-glycosylase activity

Organism: Saccharomyces cerevisiae S288C
Source: Gene Ontology annotations
Aspect: molecular function
Evidence codes: IBA biological aspect of ancestor; IEA electronic annotation

Catalysis of the removal of 8-oxo-7,8-dihydroguanine bases by cleaving the N-C1' glycosidic bond between the oxidized purine and the deoxyribose sugar.

Genes annotated directly (1):
- OGG1 (8-oxoguanine glycosylase OGG1): enables, IEA; IBA

Identifier: GO:0034039
Synonyms: 8-oxoG DNA N-glycosylase activity
Parent terms: is a oxidized purine nucleobase lesion DNA N-glycosylase activity
